Gene set: TG(18:2(9Z,12Z)/22:4(7Z,10Z,13Z,16Z)/22:5(7Z,10Z,13Z,16Z,19Z))
Species: Homo sapiens
Database: Harmonizome dataset HMDB Metabolites of Enzymes
Link: http://www.hmdb.ca/metabolites/HMDB52723
Set type: metabolite
Association: protein-metabolite associations by manual literature curation
Measurement: association by literature curation

Genes (34):
- MTTP (microsomal triglyceride transfer protein)
- MOGAT1 (monoacylglycerol O-acyltransferase 1)
- CETP (cholesteryl ester transfer protein)
- APOA1 (apolipoprotein A1)
- LIPG (lipase G, endothelial type)
- APOC3 (apolipoprotein C3)
- APOA5 (apolipoprotein A5)
- SLC27A1 (solute carrier family 27 member 1)
- PNPLA3 (patatin like domain 3, 1-acylglycerol-3-phosphate O-acyltransferase)
- PNLIP (pancreatic lipase)
- LIPC (lipase C, hepatic type)
- PNLIPRP1 (pancreatic lipase related protein 1)
- PNPLA4 (patatin like domain 4, phospholipase and triacylglycerol lipase)
- CPT1A (carnitine palmitoyltransferase 1A)
- DGAT2 (diacylglycerol O-acyltransferase 2)
- PLB1 (phospholipase B1)
- PNLIPRP2 (pancreatic lipase related protein 2 (gene/pseudogene))
- APOE (apolipoprotein E)
- APOB (apolipoprotein B)
- CPT1B (carnitine palmitoyltransferase 1B)
- LPL (lipoprotein lipase)
- P4HB (prolyl 4-hydroxylase subunit beta)
- APOA4 (apolipoprotein A4)
- LIPF (lipase F, gastric type)
- CPT2 (carnitine palmitoyltransferase 2)
- LIPE (lipase E, hormone sensitive type)
- MGLL (monoglyceride lipase)
- MOGAT3 (monoacylglycerol O-acyltransferase 3)
- LIPA (lipase A, lysosomal acid type)
- CEL (carboxyl ester lipase)
- CD36 (CD36 molecule (CD36 blood group))
- DGAT1 (diacylglycerol O-acyltransferase 1)
- CES1 (carboxylesterase 1)
- MOGAT2 (monoacylglycerol O-acyltransferase 2)
